Organism: Danio rerio
Source: ZFIN single-gene phenotypes, by affected structure or process
Aspect: biological process

Genes whose perturbation gives this phenotype (1):
- nr3c1 (nuclear receptor subfamily 3, group C, member 1 (glucocorticoid receptor)): (disrupted) AB/TL + MO7-nr3c1 ZDB-PUB-150311-2

Further genes annotated to more specific terms (7):
auh, cnr1, cnr2, dbt, gtpbp3, pparab, tars1

Phenotype: amino acid metabolic process
The chemical reactions and pathways involving amino acids, carboxylic acids containing one or more amino groups.
Identifier: GO:0006520
Synonyms: cellular amino acid metabolic process; cellular amino acid metabolism
Parent terms: is a primary metabolic process
Child terms with annotated genes: amino acid catabolic process (1); branched-chain amino acid metabolic process (2); amino acid activation (2); proteinogenic amino acid metabolic process (3)
